Organism: Homo sapiens
Source: Human Phenotype Ontology gene annotations

Genes with this phenotype in their diseases (6):
- ACADM (acyl-CoA dehydrogenase medium chain): Medium chain acyl-CoA dehydrogenase deficiency (ORPHA:42, occasional)
- ALDH6A1 (aldehyde dehydrogenase 6 family member A1): methylmalonate semialdehyde dehydrogenase deficiency (OMIM:614105, 1/1)
- CA5A (carbonic anhydrase 5A): hyperammonemic encephalopathy due to carbonic anhydrase VA deficiency (OMIM:615751, 4/4)
- FBXL4 (F-box and leucine rich repeat protein 4): mitochondrial DNA depletion syndrome 13 (OMIM:615471, 1/1)
- HMGCS2 (3-hydroxy-3-methylglutaryl-CoA synthase 2): 3-hydroxy-3-methylglutaryl-CoA synthase deficiency (OMIM:605911, 6/7)
- OXCT1 (3-oxoacid CoA-transferase 1): succinyl-CoA:3-ketoacid CoA transferase deficiency (OMIM:245050)

Phenotype: Elevated urinary 3-hydroxybutyric acid
An increased amount of 3-hydroxybutyric acid in the urine.
Identifier: HP:0040155
Parent terms: is a Elevated urinary monocarboxylic acid level
